mitotic g2 dna damage checkpoint
Homo sapiens, Harmonizome dataset GO Biological Process Annotations

A mitotic cell cycle checkpoint that detects and negatively regulates progression through the G2/M transition of the cell cycle in response to DNA damage. (Gene Ontology, GO_0007095)

Link: http://amigo.geneontology.org/amigo/term/GO:0007095
Set type: biological process
Association: gene-biological process associations from curated gene annotations
Measurement: association by literature curation

Genes (15):
TAOK3, CDK1, SYF2, FOXO4, IER3, C10orf90, BLM, NBN, MRE11, CDK5RAP3, CCNG1, CCNA2, HMGA2, MBD4, FOXN3
